Organism: Arabidopsis thaliana
Source: Gene Ontology annotations
Aspect: molecular function
Evidence codes: IBA biological aspect of ancestor; IEA electronic annotation

Genes annotated directly (2):
- ERD2: enables, IEA; IBA
- ERD2B (endoplasmic reticulum retention defective 2B): enables, IEA; IBA

Genes annotated directly: enables, IEA (5):
AT1G19970, AT1G75760, AT2G21190, AT3G25160, AT4G38790

GO term: ER lumen protein retrieval receptor activity
Binding to an endoplasmic reticulum (ER) retention sequence, a short stretch of amino acids found in a protein that acts as a signal to retain the protein within the ER.
Identifier: GO:0046923
Synonyms: endoplasmic reticulum retention sequence binding
Parent terms: is a signal sequence receptor activity
